Relations of Homo sapiens DNAJC5B in MSigDB transcription factor motif sets, through Pathway Commons

DNAJC5B has its expression controlled by ATF3; BACH1; BACH2; CDC5L; FOXO4; FOXQ1; JUN; MECOM; NR1H4; PITX2; PRRX2; VSX1; ZBTB18; ZEB1.